Gene group: Ligand-gated chloride channel subunits (LGCC)
Species: Drosophila melanogaster
Database: FlyBase gene groups
Identifier: FBgg0000559
Parent terms: subgroup of Transmembrane receptors (TM-R); subgroup of Chloride channel subunits (CLC); subgroup of Ligand-gated ion channels (LGIC)
Child terms with annotated genes: Gaba-gated chloride channel subunits (GABA-CL) (4); Ph-sensitive chloride channel subunits (PH-CL) (5); Histamine-gated chloride channel subunits (HIS-CL) (2); Glutamate-gated chloride channel subunits (GLU-CL) (1)

Gaba-gated chloride channel subunits (GABA-CL) (4):
CG8916, Lcch3, Rdl, Grd

Ph-sensitive chloride channel subunits (PH-CL) (5):
alka CG6927 pHCl-1 pHCl-2 SecCl

Histamine-gated chloride channel subunits (HIS-CL) (2):
HisCl1, ort

Glutamate-gated chloride channel subunits (GLU-CL) (1):
- GluClalpha (Glutamate-gated chloride channel subunit alpha)
